amino acid export across plasma membrane
Rattus norvegicus, Gene Ontology annotations

The directed movement of amino acids from inside of a cell, across the plasma membrane and into the extracellular region.

Identifier: GO:0032973
Synonyms: amino acid efflux
Parent terms: is a amino acid transmembrane transport; is a export across plasma membrane
Aspect: biological process
Evidence codes: IDA direct assay

Genes annotated directly (2):
- Slc36a2 (solute carrier family 36 member 2): involved in, IDA PMID:20691150
- Slc38a5 (solute carrier family 38, member 5): involved in, IDA PMID:15218073; IDA PMID:22821889
